Organism: Caenorhabditis elegans
Source: Gene Ontology annotations
Aspect: biological process
Evidence codes: IMP mutant phenotype

Genes annotated directly (2):
- tac-1 (Transforming acid coiled-coil-containing protein 1): involved in, IMP PMID:12956950
- exc-6 (Excretory canal abnormal protein 6): involved in, IMP (occurs in excretory cell) PMID:25771894

Further genes annotated to more specific terms (9):
- mig-2 (Ras-related C3 botulinum toxin substrate 1;Signal recognition particle protein)
- unc-5 (Netrin receptor unc-5)
- ced-10 (Ras-related protein ced-10)
- klp-7 (Kinesin-like protein)
- ndc-80 (Kinetochore protein ndc-80)
- unc-44 (AO66 ankyrin;Ankyrin-2;Trans-sialidase;UNC-44;ZU5 domain-containing protein)
- unc-33 (Amidohydrolase-related domain-containing protein;Protein unc-33)
- unc-6 (Netrin unc-6)
- atx-2 (Ataxin-2 homolog;Sm domain-containing protein)

GO term: regulation of microtubule polymerization
Any process that modulates the frequency, rate or extent of microtubule polymerization.
Identifier: GO:0031113
Parent terms: is a regulation of microtubule polymerization or depolymerization; is a regulation of protein polymerization; is a regulation of supramolecular fiber organization
Regulates: regulates microtubule polymerization
Child terms with annotated genes: regulation of microtubule nucleation (3); negative regulation of microtubule polymerization (9)
